H2, Retina
Macaca fascicularis, singleCellBase

Papers: Molecular Classification and Comparative Taxonomics of Foveal and Peripheral Cells in Primate Retina
Tissue: Retina

Markers, PMID 30712875 (7):
- SPP1 (secreted phosphoprotein 1)
- ISL1 (ISL LIM homeobox 1)
- PVLB
- PCDH11X (protocadherin 11 X-linked)
- CHN1 (chimerin 1)
- PCP4 (Purkinje cell protein 4)
- CALB1 (calbindin 1)
